# Abnormal Erythroblast Morphology MP:0011176

Organism: Mus musculus
Source: Enrichr library MGI Mammalian Phenotype Level 4 2024
Set type: genes associated with a phenotype
Resource: http://www.informatics.jax.org/

Genes (10):
- Ikzf1 (IKAROS family zinc finger 1)
- Pcbp2 (poly(rC) binding protein 2)
- Rasa3 (RAS p21 protein activator 3)
- Rnh1 (ribonuclease/angiogenin inhibitor 1)
- Samd9l (sterile alpha motif domain containing 9-like)
- Slc4a1 (solute carrier family 4 (anion exchanger), member 1)
- Tdp2 (tyrosyl-DNA phosphodiesterase 2)
- Tmod3 (tropomodulin 3)
- Trpc2 (transient receptor potential cation channel, subfamily C, member 2)
- Tspo2 (translocator protein 2)
